# nucleolar chromatin

Organism: Homo sapiens
Source: Harmonizome dataset COMPARTMENTS Text-mining Protein Localization Evidence Scores
Set type: cellular component
Association: protein-cellular component associations from automated text-mining of biomedical literature
Measurement: association by text-mining

The portion of nuclear chromatin associated with the nucleolus; includes the DNA encoding the ribosomal RNA. (Gene Ontology, GO_0030874)

Genes (89):
- UBTF (upstream binding transcription factor)
- ZNF106 (zinc finger protein 106)
- BAZ2A (bromodomain adjacent to zinc finger domain 2A)
- FBLL1 (fibrillarin like rRNA 2'-O-methyltransferase 1)
- CLEC3B (C-type lectin domain family 3 member B)
- BLOC1S4 (biogenesis of lysosomal organelles complex 1 subunit 4)
- NUCLEOLIN (nucleolin multifunctional protein)
- SAXO6 (stabilizer of axonemal microtubules 6)
- POLR1G (RNA polymerase I subunit G)
- TTF1 (transcription termination factor 1)
- WNT10A (Wnt family member 10A)
- RRS1 (regulator of ribosome synthesis 1)
- SERPINA6 (serpin family A member 6)
- GDF6 (growth differentiation factor 6)
- NOCT (nocturnin)
- H1-7 (H1.7 linker histone)
- H1-10 (H1.10 linker histone)
- USH1G (USH1 protein network component sans)
- TOP1 (DNA topoisomerase I)
- NPM1 (nucleophosmin 1)
- BAZ1B (bromodomain adjacent to zinc finger domain 1B)
- NXN (nucleoredoxin)
- TECR (trans-2,3-enoyl-CoA reductase)
- H4C9 (H4 clustered histone 9)
- H4C15 (H4 clustered histone 15)
- H4C14 (H4 clustered histone 14)
- H4C1 (H4 clustered histone 1)
- H4C12 (H4 clustered histone 12)
- H4C3 (H4 clustered histone 3)
- H4C8 (H4 clustered histone 8)
- H4C11 (H4 clustered histone 11)
- H4C4 (H4 clustered histone 4)
- H4C5 (H4 clustered histone 5)
- H4C2 (H4 clustered histone 2)
- H4C6 (H4 clustered histone 6)
- H4C13 (H4 clustered histone 13)
- H4C16 (H4 histone 16)
- OPA3 (outer mitochondrial membrane lipid metabolism regulator OPA3)
- GGA2 (golgi associated, gamma adaptin ear containing, ARF binding protein 2)
- CSNK2A1 (casein kinase 2 alpha 1)
- RNASEH2A (ribonuclease H2 subunit A)
- FANCL (FA complementation group L)
- GPI (glucose-6-phosphate isomerase)
- COIL (coilin)
- LBP (lipopolysaccharide binding protein)
- PCNA (proliferating cell nuclear antigen)
- PITX1 (paired like homeodomain 1)
- FGF19 (fibroblast growth factor 19)
- CHRM2 (cholinergic receptor muscarinic 2)
- SPRY1 (sprouty RTK signaling antagonist 1)
- PGD (phosphogluconate dehydrogenase)
- H2BC26 (H2B clustered histone 26)
- H2BC18 (H2B clustered histone 18)
- H2BC9 (H2B clustered histone 9)
- H2BC5 (H2B clustered histone 5)
- H2BC7 (H2B clustered histone 7)
- H2BC4 (H2B clustered histone 4)
- MN1 (MN1 proto-oncogene, transcriptional regulator)
- H2BC1 (H2B clustered histone 1)
- GDF15 (growth differentiation factor 15)
- USP9X (ubiquitin specific peptidase 9 X-linked)
- CHRM3 (cholinergic receptor muscarinic 3)
- IVL (involucrin)
- CFB (complement factor B)
- FGF10 (fibroblast growth factor 10)
- CSN1S1 (casein alpha s1)
- BPI (bactericidal permeability increasing protein)
- FAM20C (FAM20C golgi associated secretory pathway kinase)
- FUT3 (fucosyltransferase 3 (Lewis blood group))
- RBP3 (retinol binding protein 3)
- BCR (BCR activator of RhoGEF and GTPase)
- CCKBR (cholecystokinin B receptor)
- TFAP2A (transcription factor AP-2 alpha)
- SMARCA5 (SNF2 related chromatin remodeling ATPase 5)
- PNLIP (pancreatic lipase)
- MAP3K5 (mitogen-activated protein kinase kinase kinase 5)
- AMD1 (adenosylmethionine decarboxylase 1)
- ZNF135 (zinc finger protein 135)
- PER2 (period circadian regulator 2)
- ERCC1 (ERCC excision repair 1, endonuclease non-catalytic subunit)
- CDC14A (cell division cycle 14A)
- GPR162 (G protein-coupled receptor 162)
- AQP5 (aquaporin 5)
- ADSL (adenylosuccinate lyase)
- FOS (Fos proto-oncogene, AP-1 transcription factor subunit)
- RPTOR (regulatory associated protein of MTOR complex 1)
- NPPA (natriuretic peptide A)
- PTGDS (prostaglandin D2 synthase)
- WRN (WRN RecQ like helicase)
